S-shaped body, medial and distal segments, Kidney
Homo sapiens, singleCellBase

Papers: Single-cell transcriptomics reveals gene expression dynamics of Human fetal kidney development
Tissue: Kidney

Markers, PMID 30789893 (6):
HNF1B, IRX2, IRX3, POU3F3, SIM2, SOX9
